Organism: Mus musculus
Source: MSigDB 2026.2.Mm, GO biological process

Members (8):
- Brd4 (bromodomain containing 4)
- Ska1 (spindle and kinetochore associated complex subunit 1)
- Mad1l1 (MAD1 mitotic arrest deficient 1-like 1)
- Ska3 (spindle and kinetochore associated complex subunit 3)
- Prap1 (proline-rich acidic protein 1)
- Mad2l1bp (MAD2L1 binding protein)
- Ppp1r10 (protein phosphatase 1, regulatory subunit 10)
- Chek2 (checkpoint kinase 2)

Set: GOBP_NEGATIVE_REGULATION_OF_CELL_CYCLE_CHECKPOINT
negative regulation of cell cycle checkpoint
Exact source: GO:1901977
